heterochromatin
Canis lupus familiaris, Gene Ontology annotations

A compact and highly condensed form of chromatin that is refractory to transcription.

Identifier: GO:0000792
Synonyms: transcriptionally inactive chromatin; transcriptionally silent chromatin
Parent terms: is a chromatin
Child terms with annotated genes: sex chromatin (4); pericentric heterochromatin (23); rDNA heterochromatin (3); senescence-associated heterochromatin focus (1)
Aspect: cellular component
Evidence codes: IBA biological aspect of ancestor; IEA electronic annotation

Genes annotated directly (6):
- ASB7 (ankyrin repeat and SOCS box containing 7): is active in, IEA
- CBX1 (chromobox 1): is active in, IEA | located in, IEA
- CBX5 (chromobox 5): is active in, IEA | located in, IEA
- DNMT1 (DNA methyltransferase 1): is active in, IEA | located in, IEA
- EZH2 (enhancer of zeste 2 polycomb repressive complex 2 subunit): is active in, IEA
- TOP2B (DNA topoisomerase II beta): colocalizes with, IEA

Genes annotated directly: located in, IEA (27):
- ANAPC7 (anaphase promoting complex subunit 7)
- ATRX (ATRX chromatin remodeler)
- BEND3 (BEN domain containing 3)
- BMI1 (BMI1 proto-oncogene, polycomb ring finger)
- CBX3 (chromobox 3)
- CBX8 (chromobox 8)
- CHD5 (chromodomain helicase DNA binding protein 5)
- DNMT3A (DNA methyltransferase 3 alpha)
- DNMT3L (DNA methyltransferase 3 like)
- H1-4 (H1.4 linker histone, cluster member)
- HDAC1 (histone deacetylase 1)
- KMT5C (lysine methyltransferase 5C)
- LOC119864623 (chromobox protein homolog 3-like)
- MBD3 (methyl-CpG binding domain protein 3)
- MECP2 (methyl-CpG binding protein 2)
- MPHOSPH8 (M-phase phosphoprotein 8)
- RNF2 (ring finger protein 2)
- SALL1 (spalt like transcription factor 1)
- SALL4 (spalt like transcription factor 4)
- SMARCAD1 (SWI/SNF-related, matrix-associated actin-dependent regulator of chromatin, subfamily a, containing DEAD/H box 1)
- SUV39H1 (SUV39H1 histone lysine methyltransferase)
- SUV39H2 (SUV39H2 histone lysine methyltransferase)
- TCP1 (t-complex 1)
- TRIM28 (tripartite motif containing 28)
- UHRF1 (ubiquitin like with PHD and ring finger domains 1)
- UHRF2 (ubiquitin like with PHD and ring finger domains 2)
- ZBTB18 (zinc finger and BTB domain containing 18)

Genes annotated directly: is active in, IBA | located in, IEA (4):
TASOR, CNOT12, CBX2, WDR76

Further genes annotated to more specific terms (23):
BAZ1A BAZ1B CENPA CENPB CENPC CHRAC1 ESCO2 HELLS HMGA1 INCENP KDM4A MACROH2A1 NCAPD3 NOP53 PHC1 RING1 RRP8 SIRT1 SIRT6 SNAI1 SUZ12 ZNF512 ZNF618
